spontaneous synaptic transmission
Homo sapiens, Harmonizome dataset GO Biological Process Annotations 2023

Link: http://amigo.geneontology.org/amigo/term/GO_0098814
Set type: biological process
Association: gene-biological process associations from curated gene annotations
Measurement: association by literature curation

Genes (7):
- CBLN2 (cerebellin 2 precursor)
- RIMS2 (regulating synaptic membrane exocytosis 2)
- NSG1 (neuronal vesicle trafficking associated 1)
- DOC2A (double C2 domain alpha)
- DOC2B (double C2 domain beta)
- RPH3AL (rabphilin 3A like (without C2 domains))
- RPH3A (rabphilin 3A)
